Relations of Homo sapiens FARSA in curated interaction databases, through Pathway Commons

FARSA interacts with A2M (IntAct/BioGRID) [PMID 21163940]; AAR2 (BioGRID) [PMID 28515276]; ABI3 (IntAct/BioGRID) [PMID 25416956]; ACOT7 (BioGRID) [PMID 35008187]; AIMP2 (BioGRID) [PMID 35546148]; AKAP1 (BioGRID) [PMID 34079125]; ANKRD55 (BioGRID) [PMID 31620119]; APOE (BioGRID) [PMID 21163940]; AR (BioGRID) [PMID 32814769]; ARHGAP23 (BioGRID) [PMID 32203420]; ARHGAP29 (IntAct/BioGRID) [PMID 32203420]; ARHGAP36 (IntAct/BioGRID) [PMID 32203420]; ARHGEF15 (BioGRID) [PMID 32203420]; ARHGEF39 (BioGRID) [PMID 32203420]; ASB4 (BioGRID) [PMID 24337577]; ASXL1 (BioGRID) [PMID 36180891]; ASXL2 (BioGRID) [PMID 36180891]; ATG16L1 (BioGRID) [PMID 30196744]; BCL6 (BioGRID) [PMID 35008187]; BIRC3 (BioGRID) [PMID 30948266]; BMI1 (IntAct) [PMID 34316702]; BRAF (BioGRID) [PMID 27684187]; BRD4 (BioGRID) [PMID 32416067]; BRD7 (BioGRID) [PMID 30940648]; BTRC (BioGRID) [PMID 36199071].
FARSA interacts with CAPZB (BioGRID) [PMID 35271311]; CCNF (BioGRID) [PMID 33729478, 36114006]; CCT6B (BioGRID) [PMID 26186194]; CD274 (BioGRID) [PMID 32941674]; CDC42 (BioGRID) [PMID 26344197]; CFH (BioGRID) [PMID 34943047]; CFTR (IntAct/BioGRID) [PMID 17110338, 36012204]; CHEK2 (IntAct/BioGRID) [PMID 23178491]; CHMP4B (BioGRID) [PMID 31586073]; CIC (BioGRID) [PMID 29844126]; COG4 (IntAct/BioGRID) [PMID 32296183]; COIL (BioGRID) [PMID 34079125]; CRIPTO (IntAct/BioGRID) [PMID 21988832]; CTNNB1 (BioGRID) [PMID 27684187]; CUL1 (IntAct/BioGRID) [PMID 21145461]; CUL3 (IntAct/BioGRID) [PMID 21145461, 35563538]; CYLD (BioGRID) [PMID 27591049]; DDRGK1 (BioGRID) [PMID 32807901]; DLD (IntAct/BioGRID) [PMID 29128334]; ECPAS (BioGRID) [PMID 26344197]; ECSIT (IntAct/BioGRID) [PMID 21163940]; ECT2L (BioGRID) [PMID 32203420]; EEF1D (BIND) [PMID 11829477]; EEF2 (BioGRID) [PMID 22939629]; EFTUD2 (BioGRID) [PMID 28515276].
FARSA interacts with EGFR (BioGRID) [PMID 24797263]; EGLN3 (BioGRID) [PMID 26972000]; EIF2AK2 (IntAct/BioGRID) [PMID 21903422]; ESR1 (IntAct/BioGRID) [PMID 20348541, 31527615]; FARSB (IntAct/DIP/BioGRID) [PMID 20223217, 22939629, 26186194, 26344197, 28514442, 32296183 and 2 more]; FBXO32 (BioGRID) [PMID 33462405]; FBXO6 (BioGRID) [PMID 22268729]; FBXO7 (BioGRID) [PMID 27503909]; FZR1 (BioGRID) [PMID 33306668]; GABRA1 (BioGRID) [PMID 36030824]; GORAB (IntAct/BioGRID) [PMID 21988832]; GRB7 (BioGRID) [PMID 32360748]; HDAC6 (BioGRID) [PMID 35676659]; HEXIM1 (BioGRID) [PMID 29845934]; HNRNPR (IntAct/HPRD) [PMID 16169070]; HOXB1 (BIND) [PMID 11829477]; INS (BioGRID) [PMID 32457219]; IRF2BP1 (BioGRID) [PMID 26344197]; ITFG1 (BioGRID) [PMID 25437307]; JUN (IntAct) [PMID 25609649]; KAT6A (BioGRID) [PMID 36180891]; KDM6B (BioGRID) [PMID 30224337]; KIAA1549 (BioGRID) [PMID 27684187]; KIF23 (BioGRID) [PMID 31586073]; KRT8 (BioGRID) [PMID 34079125].
FARSA interacts with LAMTOR1 (BioGRID) [PMID 34079125]; LGALS9 (BioGRID) [PMID 31995728]; LMBR1L (BioGRID) [PMID 31073040]; LRRK2 (IntAct) [PMID 24725412, 31046837]; LZTS2 (BioGRID) [PMID 29395067]; MAD2L2 (IntAct/BioGRID) [PMID 29656893, 30154076]; MALAT1 (BioGRID) [PMID 28973437]; MAP1B (BioGRID) [PMID 35777956]; MAPK6 (IntAct/BioGRID) [PMID 26972000]; MAPT (IntAct) [PMID 26269332, 35063084]; MCM2 (BioGRID) [PMID 25963833]; MIPEP (BioGRID) [PMID 35831314]; MLF2 (IntAct) [PMID 25036637]; NBEAL2 (IntAct) [PMID 29187380]; NF2 (BioGRID) [PMID 26549023]; NFKB1 (IntAct) [PMID 25609649]; NR2C2 (BioGRID) [PMID 30463901]; NTRK1 (BioGRID) [PMID 25921289]; OFD1 (IntAct/BioGRID) [PMID 26638075]; OGT (BioGRID) [PMID 26344197, 32994395]; OTUB1 (IntAct) [PMID 26752685]; PAK4 (IntAct) [PMID 29100370]; PAN2 (BioGRID) [PMID 23398456]; PDCD10 (IntAct/BioGRID) [PMID 32296183]; PHB1 (BioGRID) [PMID 27025967].
FARSA interacts with PIH1D1 (BioGRID) [PMID 28515276]; PLEKHA4 (BioGRID) [PMID 31091453]; PLEKHG1 (IntAct/BioGRID) [PMID 32203420]; POLD1 (BioGRID) [PMID 27684187]; POLR2C (BioGRID) [PMID 34079125]; PPP5C (BioGRID) [PMID 35831314]; PRKN (BioGRID) [PMID 32929329, 35256949, 35509820]; PRPH (BioGRID) [PMID 34079125]; PRPS1 (BioGRID) [PMID 26344197]; PSMD14 (BioGRID) [PMID 30745168]; PSMD2 (IntAct) [PMID 25036637]; PSMG2 (BioGRID) [PMID 26344197]; PTEN (BioGRID) [PMID 31685992]; PUS1 (BioGRID) [PMID 22863883]; RAB5A (IntAct/BioGRID) [PMID 31980649]; RAF1 (IntAct/BioGRID) [PMID 36244648, 37045861]; RBM39 (BioGRID) [PMID 28302793]; RC3H1 (BioGRID) [PMID 26170170, 35831314]; RC3H2 (BioGRID) [PMID 30209976]; RECQL4 (BioGRID) [PMID 29229926]; RHOB (BioGRID) [PMID 31871319]; RIPK4 (IntAct/BioGRID) [PMID 26972000]; RNF113A (BioGRID) [PMID 35819319]; RNF169 (BioGRID) [PMID 35831314]; RNF32 (BioGRID) [PMID 21163940].
FARSA interacts with RPLP0 (BioGRID) [PMID 22863883]; RRP1B (IntAct) [PMID 20926688]; RUFY1 (BioGRID) [PMID 36282215]; RYBP (IntAct) [PMID 34316702]; SDHA (IntAct/BioGRID) [PMID 29128334]; SLC16A11 (IntAct) [PMID 28666119]; SLC25A28 (IntAct/BioGRID) [PMID 30833792]; SNAI1 (BioGRID) [PMID 29331416]; SOX2 (BioGRID) [PMID 21280222, 34732716]; SPRTN (BioGRID) [PMID 33567341]; SQSTM1 (BioGRID) [PMID 34079125]; STAU1 (BioGRID) [PMID 30948266]; SYNE3 (BioGRID) [PMID 34079125]; TAF1 (BIND) [PMID 12808131]; TARS1 (BioGRID) [PMID 26344197]; TIFAB (IntAct) [PMID 32101751]; TIPARP (BioGRID) [PMID 35439318]; TMPO (BioGRID) [PMID 28902428]; TRIM28 (BioGRID) [PMID 29955894]; TRIM67 (BioGRID) [PMID 36215168]; UBC (BioGRID) [PMID 16196087]; UBE2O (BioGRID) [PMID 36273042]; UFL1 (BioGRID) [PMID 32807901]; UNC93B1 (BioGRID) [PMID 21903422]; USP11 (IntAct/BioGRID) [PMID 19615732, 33567341].
FARSA interacts with USP14 (BioGRID) [PMID 30425250]; USP32 (IntAct/BioGRID) [PMID 19615732]; VAV1 (BioGRID) [PMID 32203420]; WDR1 (BioGRID) [PMID 35831314]; WDR5 (BioGRID) [PMID 33022573]; WWOX (BioGRID) [PMID 24550385, 30619736]; WWP2 (BioGRID) [PMID 25071155]; XRCC3 (IntAct/BioGRID) [PMID 26496610]; ZC3H18 (BioGRID) [PMID 29298432]; ZNF598 (BioGRID) [PMID 28685749]; ZNF746 (BioGRID) [PMID 25315684]; ZRANB1 (BioGRID) [PMID 35944360].
FARSA is in a complex with FARSB (IntAct) [PMID 14681455, 20223217].